positive regulation of endothelial cell chemotaxis by VEGF-activated vascular endothelial growth factor receptor signaling pathway
Sus scrofa, Gene Ontology annotations

The series of molecular signals initiated by the binding of a vascular endothelial growth factor (VEGF) to its receptor on the surface of a cell, which activates or increases the frequency, rate or extent of endothelial cell chemotaxis.

Identifier: GO:0038033
Synonyms: positive regulation of endothelial cell chemotaxis by VEGF-activated vascular endothelial growth factor receptor signalling pathway; positive regulation of endothelial cell chemotaxis by VEGF/VEGFR signaling pathway; VEGF-VEGFR-induced endothelial cell chemotaxis
Parent terms: is a positive regulation of cell migration by vascular endothelial growth factor signaling pathway; is a vascular endothelial growth factor receptor signaling pathway; is a positive regulation of endothelial cell chemotaxis
Aspect: biological process
Evidence codes: IEA electronic annotation

Genes annotated directly (1):
- VEGFA (vascular endothelial growth factor A): involved in, IEA
